Organism: Homo sapiens
Source: ChEA3 tissue library, retina
Content: genes co-expressed with the factor in samples of this tissue

Co-expressed genes (300):
GPR139, TCP11X1, NUDT10, RP11-722G7.1, ZFP82, NCOR1P1, RP11-211N8.6, FNDC11, RP11-345E19.2, RNGTTP1, PTGES3P4, ZNF17, XAGE2, RP11-566K19.5, NPIPB6, RP11-284B18.3, OR5D18, OR5AK4P, SSX4, SSX4B, CTD-2561J22.1, RP4-816N1.8, AKAP17BP, DMC1, RP11-168P6.2,
C19orf84, DNAJA1P6, CTC-459F4.6, SOFU1, KCNH4, RP1-92C4.1, LY6G6C, FAM166AP3, AC023491.2, RP3-388N15.2, KNCN, RP11-468N14.09, CTD-2049O17.1, SEPTIN12, CTD-2319I12.9, ZNF681, RP11-266I3.7, RP11-386M24.1, RP13-210D15.8, SPACA5, RP11-149F8.4, GGT2P, ASGR2, HSPE1P14, HDGFL1,
PCMTD1P1, TAAR2, MTND1P18, RP11-216M21.4, RP11-397G17.1, MTND4LP22, B3GNT2P1, IL13, TTC24, POLR3GP2, MRPS36P2, BNIP3P41, BNIP3P32, RP11-471G13.2, RP11-101K23.1, RP11-486M3.2, ADAM6, AWAT1, VN1R7P, RP11-178C3.7, DPH3P2, IGKJ3, TRMT112P1, SLC20A1P1, UBE2V1P11,
AC007969.4, RP11-613F22.7, OR4K5, RP11-1036E20.7, RP1-43O17.1, PDE4DIPP1, OR4F5, RP3-393B19.1, OR2Q1P, RP11-152F13.10, RP11-568J23.7, RP11-341A22.1, OR4R2P, TRAV15, RP5-964H19.4, ELK1P1, OR7E5P, RP11-557C9.3, MTCYBP8, PRKACG, SS18L2P2, LINC03052, KRTAP4-5, CSTP2, RP11-483E23.7,
DEFB112, RP11-758I14.2, IGHD3-16, HAUS4P1, RP11-405F3.2, IGHV1OR15-9, RP11-192C21.3, RP11-95P2.4, RP11-167N4.5, MTND3P5, CTD-2282P23.1, RP1-215K18.4, OR11H2, IGLV10-67, MTND1P33, CYP2A7P1, RPSAP34, SRRM1P2, RAB9BP1, TRPV5, CTC-457E21.5, GPM6BP3, CHRNA9, RP11-750I4.2, FKBP4P8,
RP11-191A15.4, TXNP7, RPSAP62, HMGB3P5, OR10H1, ERVW-2, RP11-395A23.1, TRBV9, OR51A2, RP11-132M7.2, CTD-2314B22.2, RP3-455H14.1, POM121L8P, RP11-483E23.9, IGHV3-63, AP000351.13, OR5BN2P, IGLL4P, OR5G1P, OR4A46P, MAG, RP11-294L11.1, OR10X1, C16orf46, FKBP4P2,
MAPRE1P3, RP11-393B14.2, AP000593.6, RP11-472E5.3, MTND3P17, VN1R66P, SDHCP1, SNRPGP6, RP11-459O16.7, OR5F2P, SLC9A3P2, CTD-2117L12.3, RP11-388E23.4, IGKV1D-33, AC106883.1, GAPDHP53, AC013269.5, TAAR9, OR5D14, RP11-72M10.2, MTCO2P20, REXO1L8P, GS1-600G8.4, RP11-453N3.7, RP5-937E21.1,
OR10J1, BNIP3P35, RP5-836E8.1, ARL2BPP7, RP11-490D19.8, VN2R17P, RP11-667M19.5, KRTAP13-1, RP11-697E23.1, ADAM20P3, NF1P4, IGKV1OR2-2, RP3-455E7.1, RPEP2, BAK1P1, RP11-298E10.1, IGLV2-33, HMGB3P17, OR8H2, MIPEPP2, RP11-560A7.1, RP11-417L14.1, AL662852.1, AL929561.1, BX248413.1,
CR388407.1, CR547123.1, CR933783.1, AC016561.1, RP11-259P15.1, PCNPP2, FRG2IP, OR4C15, RP11-56P9.4, RP11-169K19.1, OR8U1, DUSP5P2, RP11-340M11.1, AP000361.2, RP11-558F24.2, RP11-576N17.4, OR7E46P, OR10H5, OR2S1P, DPP3P1, TPSD1, RP11-212J19.1, HNRNPA1P65, SOCS5P2, FABP12P1,
SNRPGP11, CTD-2353N24.1, RP11-548K12.12, RP4-633H17.2, MRPL50P2, TEX38, GPBAR1, SOHLH1, RP11-32B5.2, KRT25, NPM1P11, AC092159.1, GATA1, RP11-435I3.1, SLC7A9, MRPS15P1, RP4-742C19.12, RP3-428A13.1, RP11-955H22.2, OR5H8, RP11-10L12.1, MTND6P12, RIOK3P1, RP11-293B7.1, HSD3BP1,
AC008850.3, NF1P6, RP11-314A15.2, CFHR5, SYF2P1, OR10D3, KLK1, Z95114.7, KLF3P2, API5P2, BPIFB3, RP1-241P17.7, OR4X1, XXBAC-BPG637J10.3, IGKV1D-32, GAPDHP27, MARK2P11, REG3G, RP11-452D2.1, RP3-359N14.1, CDX2, MYO5BP1, ABCD1P3, CCNB1IP1P3, RP11-104C4.2,
GOLGA6L17P, LARP1P1, OR13F1, ADGRE3, CEACAM21, VN1R4, KRTAP19-4, AC016629.7, RPS27P5, RP13-278H16.2, RP11-322L17.1, OR4A41P, OR10P1, GPR156, NTF6A, RPL31P33, LARP7P4, ATP6V0CP2, USP24P1, TRIM64, MAGEB18, RP3-358H7.1, GPR68, OR10G1P, CLDN25

Transcription factor: ZNF74 (zinc finger protein 74)
